Organism: Homo sapiens
Source: Harmonizome dataset HMDB Metabolites of Enzymes
Set type: metabolite
Association: protein-metabolite associations by manual literature curation
Measurement: association by literature curation

Genes (77):
- ABCB4 (ATP binding cassette subfamily B member 4)
- APOA5 (apolipoprotein A5)
- ARFGAP1 (ARF GTPase activating protein 1)
- ATP10A (ATPase phospholipid transporting 10A (putative))
- ATP10B (ATPase phospholipid transporting 10B (putative))
- ATP10D (ATPase phospholipid transporting 10D (putative))
- ATP11A (ATPase phospholipid transporting 11A)
- ATP11B (ATPase phospholipid transporting 11B (putative))
- ATP11C (ATPase phospholipid transporting 11C (ATP11C blood group))
- ATP8A1 (ATPase phospholipid transporting 8A1)
- ATP8A2 (ATPase phospholipid transporting 8A2)
- ATP8B1 (ATPase phospholipid transporting 8B1)
- ATP8B2 (ATPase phospholipid transporting 8B2)
- ATP8B3 (ATPase phospholipid transporting 8B3)
- ATP8B4 (ATPase phospholipid transporting 8B4 (putative))
- ATP9A (ATPase phospholipid transporting 9A)
- BDH1 (3-hydroxybutyrate dehydrogenase 1)
- CEPT1 (choline/ethanolamine phosphotransferase 1)
- CHKA (choline kinase alpha)
- CHPT1 (choline phosphotransferase 1)
- CLC (Charcot-Leyden crystal galectin)
- LCAT (lecithin-cholesterol acyltransferase)
- LPCAT1 (lysophosphatidylcholine acyltransferase 1)
- LPCAT2 (lysophosphatidylcholine acyltransferase 2)
- LPCAT3 (lysophosphatidylcholine acyltransferase 3)
- LRAT (lecithin retinol acyltransferase)
- LYPLA1 (lysophospholipase 1)
- LYPLA2 (lysophospholipase 2)
- MOGAT2 (monoacylglycerol O-acyltransferase 2)
- PCTP (phosphatidylcholine transfer protein)
- PCYT1A (phosphate cytidylyltransferase 1A, choline)
- PCYT1B (phosphate cytidylyltransferase 1B, choline)
- PEBP1 (phosphatidylethanolamine binding protein 1)
- PEBP4 (phosphatidylethanolamine binding protein 4)
- PEMT (phosphatidylethanolamine N-methyltransferase)
- PITPNA (phosphatidylinositol transfer protein alpha)
- PITPNB (phosphatidylinositol transfer protein beta)
- PITPNM1 (phosphatidylinositol transfer protein membrane associated 1)
- PITPNM2 (phosphatidylinositol transfer protein membrane associated 2)
- PITPNM3 (PITPNM family member 3)
- PLA2G10 (phospholipase A2 group X)
- PLA2G12A (phospholipase A2 group XIIA)
- PLA2G12B (phospholipase A2 group XIIB)
- PLA2G15 (phospholipase A2 group XV)
- PLA2G1B (phospholipase A2 group IB)
- PLA2G2A (phospholipase A2 group IIA)
- PLA2G2C (phospholipase A2 group IIC)
- PLA2G2D (phospholipase A2 group IID)
- PLA2G2E (phospholipase A2 group IIE)
- PLA2G2F (phospholipase A2 group IIF)
- PLA2G3 (phospholipase A2 group III)
- PLA2G4A (phospholipase A2 group IVA)
- PLA2G4B (phospholipase A2 group IVB)
- PLA2G4C (phospholipase A2 group IVC)
- PLA2G4D (phospholipase A2 group IVD)
- PLA2G4E (phospholipase A2 group IVE)
- PLA2G4F (phospholipase A2 group IVF)
- PLA2G5 (phospholipase A2 group V)
- PLA2G6 (phospholipase A2 group VI)
- PLB1 (phospholipase B1)
- PLCD3 (phospholipase C delta 3)
- PLD1 (phospholipase D1)
- PLD2 (phospholipase D2)
- PLD3 (phospholipase D family member 3)
- PLD4 (phospholipase D family member 4)
- PLD6 (phospholipase D family member 6)
- PLSCR1 (phospholipid scramblase 1)
- PLSCR2 (phospholipid scramblase 2)
- PLSCR3 (phospholipid scramblase 3)
- PLSCR4 (phospholipid scramblase 4)
- PLSCR5 (phospholipid scramblase family member 5)
- PLTP (phospholipid transfer protein)
- PNPLA6 (patatin like domain 6, lysophospholipase)
- PTDSS1 (phosphatidylserine synthase 1)
- SCGB1A1 (secretoglobin family 1A member 1)
- SGMS1 (sphingomyelin synthase 1)
- SGMS2 (sphingomyelin synthase 2)

Set: PC(18:1(11Z)/22:5(7Z,10Z,13Z,16Z,19Z))
Link: http://www.hmdb.ca/metabolites/HMDB08089
